# histone H2A acetyltransferase activity

Organism: Danio rerio
Source: Gene Ontology annotations
Aspect: molecular function
Evidence codes: IBA biological aspect of ancestor; IEA electronic annotation; ISS sequence or structural similarity

Catalysis of the reaction: acetyl-CoA + histone H2A L-lysine = CoA + histone H2A N6-acetyl-L-lysine.

Genes annotated directly (1):
- naa40 (N-alpha-acetyltransferase 40, NatD catalytic subunit): enables, IEA; ISS; IBA

Identifier: GO:0043998
Synonyms: H2A histone acetylase activity; H2A histone acetyltransferase activity; H2A histone lysine N-acetyltransferase activity
Parent terms: is a histone acetyltransferase activity
